Phenotype: Hepatic foam cells
Species: Homo sapiens
Database: Human Phenotype Ontology gene annotations
Description: The presence of foam cells, a type of macrophage that localizes to fatty deposits on blood vessel walls, in the liver.
Identifier: HP:0034029
Synonyms: Foamy cells on hepatic biopsy; Hepatic lipid-laden macrophage infiltration; Liver biopsy: lipid-laden macrophages
Parent terms: is a Foam cells; is a Abnormal liver parenchyma morphology

Genes with this phenotype in their diseases (1):
- LIPA (lipase A, lysosomal acid type): lysosomal acid lipase deficiency (OMIM:278000, 1/4)
